PD231828
Homo sapiens, Probes & Drugs

Targets (4):
- CYP2C19 (cytochrome P450 family 2 subfamily C member 19): biochemical pActivity 5.1
- CYP2C9 (cytochrome P450 family 2 subfamily C member 9): biochemical pActivity 5.45
- CYP1A2 (cytochrome P450 family 1 subfamily A member 2): biochemical pActivity 6.3
- CYP3A4 (cytochrome P450 family 3 subfamily A member 4): biochemical pActivity 5.6
